Organism: Homo sapiens
Source: DSigDB
Evidence: text mining of abstracts

Genes named with it (2):
- DUT (deoxyuridine triphosphatase): PMID 22655049, 21358047, 24311572, 21454646, 21733847, 21548881
- TYMS (thymidylate synthetase): PMID 20485548, 22512654, 23155486, 24995339, 20714488, 23019356

Compound: dUMP
